Organism: Homo sapiens
Source: TransmiR v3, ChIP-seq

Level 1: binding at a predicted promoter (407):
hsa-mir-7112, hsa-mir-497, hsa-mir-8078, hsa-mir-9-1, hsa-mir-1233-1, hsa-mir-124-3, hsa-mir-4285, hsa-mir-4681, hsa-mir-3202-2, hsa-mir-4524a, hsa-mir-548ax, hsa-mir-3190, hsa-mir-141, hsa-mir-938, hsa-mir-4418, hsa-mir-4752, hsa-mir-5707, hsa-mir-10522, hsa-mir-1843, hsa-mir-6880, hsa-mir-3198-2, hsa-mir-548o, hsa-mir-12122, hsa-mir-151a, hsa-mir-4429,
hsa-mir-4696, hsa-mir-564, hsa-mir-7973-1, hsa-mir-2682, hsa-mir-135a-2, hsa-mir-4526, hsa-mir-4536-1, hsa-mir-200c, hsa-mir-137, hsa-mir-6833, hsa-mir-3194, hsa-mir-3689f, hsa-mir-320c-1, hsa-mir-6823, hsa-mir-3943, hsa-mir-2861, hsa-mir-1827, hsa-mir-6511a-4, hsa-mir-6815, hsa-mir-4726, hsa-mir-6829, hsa-mir-4674, hsa-mir-4756, hsa-mir-4763, hsa-mir-422a,
hsa-mir-219a-1, hsa-mir-181d, hsa-mir-1260b, hsa-mir-1302-3, hsa-mir-6859-2, hsa-mir-639, hsa-mir-4503, hsa-mir-1208, hsa-mir-3195, hsa-mir-6090, hsa-mir-6529, hsa-mir-6872, hsa-mir-10399, hsa-mir-5571, hsa-mir-1233-2, hsa-mir-4283-2, hsa-mir-6763, hsa-mir-3921, hsa-mir-1251, hsa-mir-4468, hsa-mir-718, hsa-mir-3174, hsa-mir-1206, hsa-mir-3529, hsa-mir-3180-5,
hsa-mir-1301, hsa-mir-595, hsa-mir-2355, hsa-mir-6715a, hsa-mir-335, hsa-mir-6089-1, hsa-mir-582, hsa-mir-3196, hsa-mir-1234, hsa-mir-3124, hsa-mir-10395, hsa-mir-6756, hsa-mir-3135a, hsa-mir-8084, hsa-mir-4464, hsa-mir-1910, hsa-mir-4296, hsa-mir-9902-2, hsa-let-7c, hsa-mir-1184-1, hsa-mir-10526, hsa-mir-3648-1, hsa-mir-605, hsa-mir-3191, hsa-mir-5698,
hsa-mir-4437, hsa-mir-606, hsa-mir-6068, hsa-mir-10523, hsa-mir-492, hsa-mir-8063, hsa-mir-10396a, hsa-mir-181c, hsa-mir-5684, hsa-mir-6077, hsa-mir-1282, hsa-mir-4536-2, hsa-mir-6510, hsa-mir-6791, hsa-mir-3908, hsa-let-7a-3, hsa-mir-4736, hsa-mir-6071, hsa-mir-6080, hsa-mir-6871, hsa-mir-1244-3, hsa-mir-4737, hsa-mir-6876, hsa-mir-3180-3, hsa-mir-3649,
hsa-mir-4252, hsa-mir-10397, hsa-mir-548ay, hsa-mir-1284, hsa-mir-3155b, hsa-mir-194-1, hsa-mir-548f-3, hsa-mir-3200, hsa-mir-4635, hsa-mir-12135, hsa-mir-129-2, hsa-mir-4313, hsa-mir-6772, hsa-mir-4260, hsa-mir-3180-2, hsa-mir-6724-1, hsa-mir-6717, hsa-mir-210, hsa-mir-7152, hsa-mir-1228, hsa-mir-6813, hsa-mir-5693, hsa-mir-4531, hsa-mir-6715b, hsa-mir-4684,
hsa-mir-1256, hsa-mir-8067, hsa-mir-10393, hsa-mir-1302-8, hsa-mir-10394, hsa-mir-26a-1, hsa-mir-6736, hsa-mir-3689e, hsa-mir-9-2, hsa-mir-4278, hsa-mir-6505, hsa-mir-1205, hsa-mir-4780, hsa-mir-12114, hsa-mir-12124, hsa-mir-7849, hsa-mir-139, hsa-mir-6782, hsa-mir-4687, hsa-mir-7973-2, hsa-mir-649, hsa-mir-1225, hsa-mir-3150b, hsa-mir-451b, hsa-mir-3648-2,
hsa-mir-12136, hsa-mir-3978, hsa-mir-195, hsa-mir-4740, hsa-mir-563, hsa-mir-548t, hsa-mir-604, hsa-mir-548ae-1, hsa-mir-9898, hsa-mir-4530, hsa-mir-4280, hsa-mir-6773, hsa-mir-4524b, hsa-mir-4508, hsa-let-7b, hsa-mir-153-1, hsa-mir-3151, hsa-mir-615, hsa-mir-5708, hsa-mir-4716, hsa-mir-6784, hsa-mir-4640, hsa-mir-4754, hsa-mir-4492, hsa-mir-548au,
hsa-mir-3660, hsa-mir-1302-7, hsa-mir-8059, hsa-mir-6511a-2, hsa-mir-9-3, hsa-mir-4520-2, hsa-mir-4425, hsa-mir-10400, hsa-mir-12119, hsa-mir-3960, hsa-mir-12128, hsa-mir-4487, hsa-mir-3714, hsa-mir-5787, hsa-mir-5191, hsa-mir-3928, hsa-mir-1179, hsa-mir-6132, hsa-mir-3180-1, hsa-mir-4497, hsa-mir-1915, hsa-mir-6716, hsa-mir-4298, hsa-mir-5004, hsa-mir-218-1,
hsa-mir-548z, hsa-mir-3914-1, hsa-mir-3689b, hsa-mir-1249, hsa-mir-1302-2, hsa-mir-12133, hsa-mir-6127, hsa-mir-3132, hsa-mir-4283-1, hsa-mir-10401, hsa-mir-5186, hsa-mir-5692c-2, hsa-mir-6724-4, hsa-mir-1271, hsa-mir-4310, hsa-mir-4638, hsa-mir-6887, hsa-mir-6740, hsa-mir-568, hsa-mir-4728, hsa-mir-3159, hsa-mir-7845, hsa-mir-4256, hsa-mir-6129, hsa-mir-489,
hsa-mir-5196, hsa-mir-711, hsa-mir-8074, hsa-mir-8057, hsa-mir-190a, hsa-mir-3145, hsa-mir-6073, hsa-mir-12117, hsa-mir-3143, hsa-mir-651, hsa-mir-1538, hsa-mir-4645, hsa-mir-4667, hsa-mir-3689a, hsa-mir-5584, hsa-mir-4322, hsa-mir-935, hsa-mir-4486, hsa-mir-12115, hsa-mir-4722, hsa-mir-548h-2, hsa-mir-12127, hsa-mir-4477a, hsa-mir-10a, hsa-mir-7-2,
hsa-mir-5190, hsa-mir-3678, hsa-mir-3913-2, hsa-mir-152, hsa-mir-1302-10, hsa-mir-3664, hsa-mir-4478, hsa-mir-4795, hsa-mir-4734, hsa-mir-5703, hsa-mir-7846, hsa-mir-4513, hsa-mir-197, hsa-mir-3927, hsa-mir-4690, hsa-mir-3688-2, hsa-mir-4304, hsa-mir-6770-2, hsa-mir-4719, hsa-mir-3689d-2, hsa-mir-12129, hsa-mir-3180-4, hsa-mir-9718, hsa-mir-6076, hsa-mir-4520-1,
hsa-mir-5704, hsa-mir-4659b, hsa-mir-7852, hsa-mir-6794, hsa-mir-6814, hsa-mir-4433b, hsa-mir-1231, hsa-mir-608, hsa-mir-3188, hsa-mir-3689d-1, hsa-mir-4309, hsa-mir-584, hsa-mir-6745, hsa-mir-10525, hsa-mir-3650, hsa-mir-5188, hsa-mir-4320, hsa-mir-4269, hsa-mir-5590, hsa-mir-9902-1, hsa-mir-9986, hsa-mir-6724-3, hsa-mir-6863, hsa-mir-3184, hsa-mir-483,
hsa-mir-3168, hsa-mir-3178, hsa-mir-1302-9, hsa-mir-4800, hsa-mir-5696, hsa-mir-12130, hsa-mir-4494, hsa-mir-5093, hsa-mir-6860, hsa-mir-3129, hsa-mir-652, hsa-mir-7-3, hsa-mir-4493, hsa-mir-125b-1, hsa-mir-4733, hsa-mir-1207, hsa-mir-7844, hsa-mir-6796, hsa-mir-6131, hsa-mir-4514, hsa-mir-3913-1, hsa-mir-5087, hsa-mir-1272, hsa-mir-6513, hsa-mir-603,
hsa-mir-1972-1, hsa-mir-4632, hsa-mir-3689c, hsa-mir-4669, hsa-mir-4471, hsa-mir-10392, hsa-mir-4660, hsa-mir-3199-1, hsa-mir-3661, hsa-mir-4521, hsa-mir-3663, hsa-mir-4678, hsa-mir-130a, hsa-mir-3186, hsa-mir-4665, hsa-mir-550a-3, hsa-mir-635, hsa-mir-4767, hsa-mir-548h-5, hsa-mir-371b, hsa-mir-885, hsa-mir-11401, hsa-mir-653, hsa-mir-4710, hsa-mir-8089,
hsa-mir-3919, hsa-mir-4712, hsa-mir-4746, hsa-mir-4442, hsa-mir-125b-2, hsa-mir-670, hsa-mir-4757, hsa-mir-215, hsa-mir-4729, hsa-mir-5688, hsa-mir-4505, hsa-mir-10396b, hsa-mir-3166, hsa-mir-663a, hsa-mir-3666, hsa-mir-1229, hsa-mir-6730, hsa-mir-8076, hsa-mir-3925, hsa-mir-4793, hsa-mir-190b, hsa-mir-153-2, hsa-mir-619, hsa-mir-3646, hsa-mir-9903,
hsa-mir-3183, hsa-mir-548d-2, hsa-mir-99a, hsa-mir-3198-1, hsa-mir-10398, hsa-mir-4477b, hsa-mir-4794

Level 2: binding at a promoter supported by high-throughput data (774):
hsa-mir-300, hsa-let-7d, hsa-mir-544b, hsa-mir-1185-2, hsa-mir-484, hsa-mir-6878, hsa-mir-660, hsa-mir-591, hsa-mir-20a, hsa-mir-941-4, hsa-mir-4517, hsa-mir-92b, hsa-mir-25, hsa-mir-3163, hsa-mir-6803, hsa-mir-6837, hsa-mir-6747, hsa-mir-99b, hsa-mir-6727, hsa-mir-181a-2, hsa-mir-4797, hsa-mir-3173, hsa-mir-1237, hsa-mir-6778, hsa-mir-554,
hsa-mir-548k, hsa-mir-4257, hsa-mir-609, hsa-mir-671, hsa-mir-6783, hsa-mir-33a, hsa-mir-550a-2, hsa-mir-4435-2, hsa-mir-548c, hsa-mir-4446, hsa-mir-4522, hsa-mir-6789, hsa-mir-4720, hsa-mir-6781, hsa-mir-6766, hsa-mir-24-2, hsa-mir-4479, hsa-mir-4467, hsa-mir-377, hsa-mir-4672, hsa-mir-3115, hsa-mir-4653, hsa-mir-3199-2, hsa-mir-3137, hsa-mir-2117,
hsa-mir-1825, hsa-mir-19b-1, hsa-mir-548h-3, hsa-mir-6810, hsa-mir-378e, hsa-mir-7974, hsa-mir-4699, hsa-mir-6769b, hsa-mir-134, hsa-mir-27a, hsa-mir-4448, hsa-mir-181a-1, hsa-mir-4270, hsa-mir-6881, hsa-mir-103a-1, hsa-mir-937, hsa-mir-4444-1, hsa-mir-629, hsa-mir-4434, hsa-mir-320a, hsa-mir-495, hsa-mir-6883, hsa-mir-5194, hsa-mir-1227, hsa-mir-155,
hsa-mir-21, hsa-mir-1197, hsa-mir-4306, hsa-mir-7111, hsa-mir-144, hsa-mir-3973, hsa-mir-581, hsa-mir-1539, hsa-mir-3939, hsa-mir-3134, hsa-mir-147b, hsa-mir-6875, hsa-mir-6774, hsa-mir-668, hsa-mir-5006, hsa-mir-361, hsa-mir-6749, hsa-mir-132, hsa-mir-3690-1, hsa-mir-3651, hsa-mir-4292, hsa-mir-6738, hsa-mir-6768, hsa-mir-548s, hsa-mir-588,
hsa-let-7g, hsa-mir-6511b-1, hsa-mir-3615, hsa-mir-5706, hsa-mir-8077, hsa-mir-4688, hsa-mir-3658, hsa-mir-3652, hsa-mir-7856, hsa-mir-140, hsa-mir-6776, hsa-mir-491, hsa-mir-6793, hsa-mir-3162, hsa-mir-598, hsa-mir-4761, hsa-mir-4499, hsa-mir-640, hsa-mir-6864, hsa-mir-376b, hsa-mir-6800, hsa-mir-4317, hsa-mir-3686, hsa-mir-1302-11, hsa-mir-5001,
hsa-mir-15a, hsa-mir-188, hsa-mir-4784, hsa-mir-532, hsa-mir-379, hsa-mir-664a, hsa-mir-624, hsa-mir-941-5, hsa-mir-3164, hsa-mir-501, hsa-mir-6515, hsa-mir-2116, hsa-mir-3609, hsa-mir-4420, hsa-mir-17, hsa-mir-27b, hsa-mir-6807, hsa-mir-369, hsa-mir-6084, hsa-mir-760, hsa-mir-7114, hsa-mir-3654, hsa-mir-1243, hsa-mir-4751, hsa-mir-378a,
hsa-mir-6767, hsa-mir-8061, hsa-mir-193a, hsa-mir-5585, hsa-mir-7847, hsa-mir-107, hsa-mir-4658, hsa-mir-7110, hsa-mir-6075, hsa-mir-382, hsa-mir-7703, hsa-mir-621, hsa-mir-7113, hsa-mir-1288, hsa-mir-3618, hsa-mir-6764, hsa-mir-496, hsa-mir-1289-1, hsa-mir-29c, hsa-mir-626, hsa-mir-1181, hsa-mir-576, hsa-mir-1193, hsa-mir-548v, hsa-mir-128-1,
hsa-mir-33b, hsa-mir-539, hsa-mir-4762, hsa-mir-142, hsa-mir-376a-2, hsa-mir-6752, hsa-mir-4529, hsa-mir-3909, hsa-mir-423, hsa-mir-548at, hsa-mir-5047, hsa-mir-6827, hsa-mir-100, hsa-mir-376c, hsa-mir-3179-4, hsa-mir-569, hsa-mir-625, hsa-mir-6786, hsa-mir-638, hsa-mir-3662, hsa-mir-5687, hsa-mir-5000, hsa-mir-1273h, hsa-mir-940, hsa-mir-451a,
hsa-mir-4470, hsa-mir-23a, hsa-mir-922, hsa-mir-5192, hsa-mir-6873, hsa-mir-3165, hsa-mir-499a, hsa-mir-1914, hsa-mir-7641-2, hsa-mir-5697, hsa-mir-4642, hsa-mir-29b-2, hsa-mir-3680-1, hsa-mir-6817, hsa-mir-301a, hsa-mir-493, hsa-mir-4802, hsa-mir-4663, hsa-mir-6753, hsa-mir-378g, hsa-mir-4648, hsa-let-7f-1, hsa-mir-1277, hsa-mir-23b, hsa-mir-3140,
hsa-mir-502, hsa-mir-212, hsa-mir-3677, hsa-mir-15b, hsa-mir-6735, hsa-mir-1292, hsa-mir-5582, hsa-mir-543, hsa-mir-3613, hsa-mir-571, hsa-mir-6849, hsa-mir-4695, hsa-mir-770, hsa-mir-6512, hsa-mir-7850, hsa-mir-339, hsa-mir-5583-2, hsa-mir-1254-1, hsa-mir-4706, hsa-mir-6856, hsa-mir-223, hsa-mir-6884, hsa-mir-3667, hsa-mir-6799, hsa-mir-548aq,
hsa-mir-3610, hsa-mir-6729, hsa-mir-769, hsa-mir-3605, hsa-mir-4748, hsa-mir-4782, hsa-mir-7854, hsa-mir-4523, hsa-mir-98, hsa-mir-4999, hsa-mir-6516, hsa-mir-4651, hsa-mir-4796, hsa-mir-5581, hsa-mir-1236, hsa-mir-6895, hsa-mir-4496, hsa-mir-101-2, hsa-mir-4673, hsa-mir-5091, hsa-mir-4449, hsa-mir-3912, hsa-mir-583, hsa-mir-939, hsa-mir-4451,
hsa-mir-6802, hsa-mir-544a, hsa-mir-485, hsa-mir-4263, hsa-mir-1248, hsa-mir-4671, hsa-mir-1306, hsa-mir-8055, hsa-mir-2467, hsa-mir-6718, hsa-mir-6754, hsa-mir-199b, hsa-mir-4647, hsa-mir-4515, hsa-mir-106b, hsa-mir-92a-1, hsa-mir-630, hsa-mir-548j, hsa-mir-29b-1, hsa-mir-7976, hsa-mir-644a, hsa-mir-500b, hsa-mir-548am, hsa-mir-224, hsa-mir-4766,
hsa-mir-1294, hsa-mir-766, hsa-mir-345, hsa-mir-6737, hsa-mir-6731, hsa-mir-1913, hsa-mir-6779, hsa-mir-3680-2, hsa-mir-665, hsa-mir-4666a, hsa-mir-924, hsa-mir-410, hsa-mir-30c-1, hsa-mir-4732, hsa-mir-4519, hsa-mir-4744, hsa-mir-3944, hsa-mir-6775, hsa-mir-7706, hsa-mir-1262, hsa-mir-6761, hsa-mir-941-2, hsa-mir-6842, hsa-mir-3138, hsa-mir-6762,
hsa-mir-30d, hsa-mir-5094, hsa-mir-4439, hsa-let-7i, hsa-mir-3126, hsa-mir-6835, hsa-mir-26a-2, hsa-mir-3620, hsa-mir-125a, hsa-mir-1185-1, hsa-mir-661, hsa-mir-1307, hsa-mir-1302-5, hsa-mir-370, hsa-mir-1287, hsa-mir-486-1, hsa-mir-6511a-1, hsa-mir-4518, hsa-mir-6511b-2, hsa-mir-4440, hsa-mir-548p, hsa-mir-376a-1, hsa-mir-342, hsa-mir-4725, hsa-mir-186,
hsa-mir-1291, hsa-mir-3691, hsa-mir-6818, hsa-mir-412, hsa-mir-433, hsa-mir-941-1, hsa-mir-548d-1, hsa-mir-6787, hsa-mir-2278, hsa-mir-3916, hsa-mir-4659a, hsa-mir-411, hsa-mir-191, hsa-mir-6891, hsa-mir-378j, hsa-mir-3656, hsa-mir-1278, hsa-mir-3192, hsa-mir-2909, hsa-mir-4742, hsa-mir-4649, hsa-mir-6777, hsa-mir-548u, hsa-mir-6879, hsa-mir-365b,
hsa-mir-6882, hsa-mir-6771, hsa-mir-4511, hsa-mir-3181, hsa-mir-877, hsa-mir-3942, hsa-mir-5010, hsa-mir-616, hsa-mir-3154, hsa-mir-3922, hsa-mir-3128, hsa-mir-5690, hsa-mir-22, hsa-mir-6804, hsa-mir-613, hsa-mir-4781, hsa-mir-511, hsa-mir-330, hsa-mir-5187, hsa-mir-6862-1, hsa-mir-8075, hsa-mir-620, hsa-mir-6820, hsa-mir-323b, hsa-mir-6821,
hsa-mir-1296, hsa-mir-3692, hsa-mir-6732, hsa-mir-329-2, hsa-mir-3160-1, hsa-mir-3158-1, hsa-mir-6750, hsa-mir-6125, hsa-mir-4498, hsa-mir-181b-2, hsa-mir-5695, hsa-mir-3142, hsa-mir-6719, hsa-mir-4753, hsa-mir-6877, hsa-mir-4777, hsa-mir-6866, hsa-mir-326, hsa-mir-1304, hsa-mir-4799, hsa-mir-3122, hsa-mir-6885, hsa-mir-6851, hsa-mir-6502, hsa-mir-6886,
hsa-mir-4804, hsa-mir-7-1, hsa-mir-1180, hsa-mir-320b-2, hsa-mir-3611, hsa-mir-8066, hsa-mir-4295, hsa-mir-6785, hsa-mir-4685, hsa-mir-1293, hsa-mir-6840, hsa-mir-4469, hsa-mir-494, hsa-mir-196b, hsa-mir-30b, hsa-mir-889, hsa-mir-942, hsa-mir-6733, hsa-mir-4657, hsa-mir-3655, hsa-mir-647, hsa-mir-6743, hsa-mir-4738, hsa-mir-4308, hsa-mir-6721,
hsa-mir-3945, hsa-mir-4323, hsa-mir-1281, hsa-mir-7150, hsa-mir-32, hsa-mir-6755, hsa-mir-4769, hsa-mir-5009, hsa-mir-3940, hsa-mir-6503, hsa-mir-6868, hsa-mir-8082, hsa-mir-323a, hsa-mir-2110, hsa-mir-548ac, hsa-mir-611, hsa-mir-6834, hsa-mir-4743, hsa-mir-4485, hsa-mir-623, hsa-mir-4741, hsa-mir-4735, hsa-mir-4786, hsa-mir-380, hsa-mir-4482,
hsa-mir-1909, hsa-mir-579, hsa-mir-1343, hsa-mir-6850, hsa-mir-6852, hsa-mir-567, hsa-mir-6832, hsa-mir-6759, hsa-mir-7161, hsa-mir-548o-2, hsa-mir-593, hsa-mir-3177, hsa-mir-6741, hsa-mir-548al, hsa-mir-1244-1, hsa-mir-6739, hsa-mir-3941, hsa-mir-4258, hsa-let-7e, hsa-mir-4721, hsa-mir-3130-2, hsa-mir-6890, hsa-mir-6865, hsa-mir-656, hsa-mir-6859-1,
hsa-mir-1302-4, hsa-mir-3202-1, hsa-mir-6862-2, hsa-mir-6853, hsa-mir-3653, hsa-mir-146b, hsa-mir-6728, hsa-mir-6748, hsa-mir-589, hsa-let-7f-2, hsa-mir-590, hsa-mir-4480, hsa-mir-381, hsa-mir-1285-1, hsa-mir-1276, hsa-mir-6859-3, hsa-mir-95, hsa-mir-6847, hsa-mir-1204, hsa-mir-601, hsa-mir-1238, hsa-mir-6501, hsa-mir-655, hsa-mir-181b-1, hsa-mir-1273c,
hsa-mir-4655, hsa-mir-3170, hsa-mir-93, hsa-mir-4709, hsa-mir-324, hsa-mir-4315-1, hsa-mir-548n, hsa-mir-1537, hsa-mir-7848, hsa-mir-4458, hsa-mir-6892, hsa-mir-548a-3, hsa-mir-8085, hsa-mir-6889, hsa-mir-6869, hsa-mir-101-1, hsa-mir-6893, hsa-mir-4745, hsa-mir-4727, hsa-mir-6855, hsa-mir-194-2, hsa-mir-553, hsa-mir-3926-1, hsa-mir-432, hsa-mir-1303,
hsa-mir-762, hsa-mir-3121, hsa-mir-6133, hsa-mir-6844, hsa-mir-628, hsa-mir-641, hsa-mir-4512, hsa-mir-4506, hsa-mir-6770-3, hsa-mir-555, hsa-mir-3146, hsa-mir-6734, hsa-mir-4749, hsa-mir-337, hsa-mir-7106, hsa-mir-4646, hsa-mir-4779, hsa-mir-18a, hsa-mir-6801, hsa-mir-301b, hsa-mir-4461, hsa-mir-6867, hsa-mir-2276, hsa-mir-3133, hsa-mir-8086,
hsa-mir-5586, hsa-mir-548aa-2, hsa-mir-127, hsa-mir-487b, hsa-mir-4765, hsa-mir-3671, hsa-mir-6848, hsa-mir-6857, hsa-mir-122, hsa-mir-1273d, hsa-mir-1178, hsa-mir-4680, hsa-mir-3153, hsa-let-7a-1, hsa-mir-744, hsa-mir-597, hsa-mir-320e, hsa-mir-431, hsa-mir-4677, hsa-mir-6742, hsa-mir-6861, hsa-mir-4489, hsa-mir-6504, hsa-mir-6846, hsa-mir-6874,
hsa-mir-4435-1, hsa-mir-146a, hsa-mir-6751, hsa-mir-6812, hsa-mir-6831, hsa-mir-19a, hsa-mir-607, hsa-mir-6506, hsa-mir-659, hsa-mir-340, hsa-mir-4676, hsa-mir-3619, hsa-mir-4750, hsa-mir-500a, hsa-mir-6806, hsa-mir-4534, hsa-mir-6816, hsa-mir-3910-2, hsa-mir-758, hsa-mir-425, hsa-mir-637, hsa-mir-4774, hsa-mir-28, hsa-mir-329-1, hsa-mir-6843,
hsa-mir-1322, hsa-mir-103a-2, hsa-mir-4639, hsa-mir-548aw, hsa-mir-3189, hsa-mir-3657, hsa-mir-4453, hsa-mir-505, hsa-mir-761, hsa-mir-454, hsa-mir-4459, hsa-mir-3193, hsa-mir-7702, hsa-mir-1255b-2, hsa-mir-4422, hsa-mir-6805, hsa-mir-3917, hsa-mir-6770-1, hsa-mir-4307, hsa-mir-556, hsa-mir-6894, hsa-mir-612, hsa-mir-6726, hsa-mir-636, hsa-mir-378d-2,
hsa-mir-4707, hsa-mir-6824, hsa-mir-8072, hsa-mir-7109, hsa-mir-4644, hsa-mir-548l, hsa-mir-4441, hsa-mir-6769a, hsa-mir-5193, hsa-mir-3179-1, hsa-mir-580, hsa-mir-1253, hsa-mir-4641, hsa-mir-4668, hsa-mir-148b, hsa-mir-4723, hsa-mir-3684, hsa-mir-3679, hsa-mir-548ar, hsa-mir-6854, hsa-mir-130b, hsa-mir-7851, hsa-mir-6826, hsa-mir-3127, hsa-mir-6822,
hsa-mir-3155a, hsa-mir-3150a, hsa-mir-6819, hsa-mir-1976, hsa-mir-548bb, hsa-mir-6079, hsa-mir-16-2, hsa-mir-4775, hsa-mir-6888, hsa-mir-6836, hsa-mir-3125, hsa-mir-24-1, hsa-mir-541, hsa-mir-4730, hsa-mir-4715, hsa-mir-941-3, hsa-mir-562, hsa-mir-648, hsa-mir-1226, hsa-mir-664b, hsa-mir-4714, hsa-mir-4773-1, hsa-mir-5588, hsa-mir-4452, hsa-mir-3175,
hsa-mir-16-1, hsa-mir-455, hsa-mir-136, hsa-mir-654, hsa-mir-148a, hsa-mir-6070, hsa-mir-6124, hsa-mir-4691, hsa-mir-643, hsa-mir-6509, hsa-mir-299, hsa-mir-548e, hsa-mir-2277, hsa-mir-6790, hsa-mir-6839, hsa-mir-6508, hsa-mir-221, hsa-mir-3607, hsa-mir-550a-1, hsa-mir-487a, hsa-mir-6809, hsa-mir-192, hsa-mir-4504, hsa-mir-1183, hsa-mir-4312,
hsa-mir-658, hsa-mir-3139, hsa-mir-30e, hsa-mir-632, hsa-mir-1908, hsa-mir-452, hsa-mir-154, hsa-mir-4315-2, hsa-mir-3064, hsa-mir-7705, hsa-mir-3136, hsa-mir-6798, hsa-mir-4326, hsa-mir-5090, hsa-mir-933, hsa-mir-26b, hsa-mir-4424, hsa-mir-1255a, hsa-mir-4633, hsa-mir-6838, hsa-mir-614, hsa-mir-222, hsa-mir-6758, hsa-mir-1200, hsa-let-7a-2,
hsa-mir-765, hsa-mir-558, hsa-mir-1182, hsa-mir-943, hsa-mir-6514, hsa-mir-4654, hsa-mir-6081, hsa-mir-409, hsa-mir-5096, hsa-mir-5088, hsa-mir-362, hsa-mir-29a, hsa-mir-627, hsa-mir-6825, hsa-mir-1290, hsa-mir-586, hsa-mir-3157, hsa-mir-6780b, hsa-mir-4771-2, hsa-mir-4755, hsa-mir-3614, hsa-mir-6797, hsa-mir-5089, hsa-mir-34a

Transcription factor: STAT1 (signal transducer and activator of transcription 1)
